laminin-221 trimer
Bos taurus, Gene Ontology annotations

A laminin complex composed of alpha2, beta2 and gamma1 polypeptide chains.

Identifier: GO:0005609
Synonyms: laminin-221 complex; laminin-4 complex
Parent terms: is a laminin trimer
Aspect: cellular component
Evidence codes: IEA electronic annotation

Genes annotated directly (3):
- LAMB2 (laminin, beta 2 (laminin S)): part of, IEA
- LAMA1 (laminin subunit alpha 1): part of, IEA
- LAMA2 (laminin subunit alpha 2): part of, IEA
